ALIMENTARY CANAL
Homo sapiens, Enrichr library TISSUES Experimental 2025

Set type: genes or proteins expressed in a tissue or cell type
Resource: https://tissues.jensenlab.org/Search

Genes (1066):
A2M, AADACL4, AARS1, ABCA12, ABCC12, ABCG8, ABHD2, ACADVL, ACCSL, ACO2, ACOT6, ACSM1, ACTL8, ADAD1, ADAM29, ADAM30, ADAMTSL2, ADD3, ADGRG3, ADIG, AFG3L2, AFM, AGBL1, AGBL4, AGR2,
AGRN, AGRP, AGTR2, AHSG, AHSP, AIRE, AJAP1, AKAIN1, ALAS2, ALDH1A1, ALDH9A1, ALOXE3, AMDHD1, ANAPC16, ANGPTL5, ANKRD33B, ANKRD34B, ANKRD61, ANKUB1, ANO3, ANP32B, ANPEP, AOC2, AP1G1, AP2A2,
APOA5, APOBEC3A_B, APOBR, APOL5, AQP10, AQP9, ARCN1, ARHGEF28, ARL6IP1, ARMC3, ARMH1, ARRDC4, ARRDC5, ASB10, ASCL4, ASIC2, ASMT, ASTL, ATN1, ATP13A2, ATP1B1, ATP1B4, ATP5F1A, ATP5PD, ATP5PO,
ATP6V0E1, ATXN3L, B3GNT8, B4GALNT2, BAAT, BANF2, BARHL2, BBOX1, BEND4, BHLHA9, BIRC7, BMP2, BNIPL, BPIFB2, BPIFB6, BRINP2, BSPH1, BSX, BTG1, C1QL2, C1QL3, C1QTNF12, C4A, C4B, C8B,
CA2, CABP5, CABP7, CABS1, CACNA1F, CACNB4, CACNG5, CACNG7, CALCR, CALHM3, CALHM4, CALHM6, CAMK1G, CAMK2N2, CAMKV, CANX, CAP1, CAPNS1, CAPRIN1, CAPZB, CAVIN1, CBLIF, CBR1, CCDC15, CCDC160,
CCDC172, CCDC182, CCDC3, CCDC47, CCL24, CCL3, CCR1, CCT3, CD164, CD19, CD1B, CD207, CD300E, CD300LD, CD33, CD3D, CD9, CDC20B, CDC42BPB, CDC42SE1, CDCA3, CDH12, CDH18, CDH8, CDH9,
CDHR4, CDKL4, CEBPZOS, CELSR3, CES5A, CFAP299, CFAP47, CHD3, CHRNA1, CHRNA4, CHRNB3, CHST8, CIB3, CIB4, CILP2, CIMIP2A, CKAP4, CKB, CLCA1, CLDN18, CLEC18B, CLEC2A, CLEC4A, CLEC4C, CLIC1,
CLPSL2, CLTC, CLVS1, CLXN, CNBD2, CNN3, CNPY1, CNTN5, COL20A1, COL6A2, COL6A3, COLEC10, COPB2, CORO1A, CORO6, CORO7-PAM16, COX4I1, COX8C, CPO, CRH, CRHR2, CRNN, CST4, CST9, CT83,
CTSE, CXCL3, CYLC1, CYP3A5, DACH2, DACT2, DAZAP2, DBNL, DCAF5, DCAF8L1, DCC, DCDC2C, DCST1, DCSTAMP, DDOST, DDX17, DDX23, DDX39B, DEFB107B, DEFB115, DEFB118, DEFB121, DEFB127, DEFB129, DEFB135,
DEK, DENND1C, DENND2C, DES, DGKI, DGKQ, DLGAP2, DLX4, DMRTA2, DNAAF1, DNAAF6, DNAI1, DNAI2, DNAJC3, DNM2, DNMT3L, DPPA2, DPPA5, DPYSL2, DRC7, DRD1, DRD2, DRD4, DRICH1, DSG2,
DSG3, DSTN, DYNAP, DYNC1LI2, DYNLL2, DYNLT5, ECH1, ECHS1, ECT2L, EDDM3B, EEF2, EFCAB10, EFCAB12, EFCAB3, EHF, EIF2S3B, EIF3CL, EIF3E, EIF3I, EIF4A1, EIF4A2, EIF4B, EIF4H, EMX1, EN1,
ENO1, ENO4, ENTPD8, EPB41, EPCAM, ERCC5, ERCC6L, ERP29, ESPL1, ETNK2, ETV5, F7, FABP5, FAM120AOS, FAM131C, FAM133A, FAM151B, FAM216B, FAM221B, FAM78B, FAM9B, FBL, FBN3, FBXL5, FBXL6,
FBXW12, FCAR, FCGBP, FCRLA, FFAR2, FFAR3, FGA, FGF5, FKBP9, FLOT1, FMO1, FNDC11, FNDC8, FOXC2, FOXD3, FOXS1, FRMD7, FRMPD2, FSCB, FSIP1, FXYD5, G3BP1, G3BP2, GABRA4, GABRB1,
GARIN1B, GARIN3, GARIN4, GARIN6, GCM2, GCNT4, GCSAML, GDF5, GDF6, GDI2, GFI1B, GGTLC1, GJC3, GJD2, GJD4, GLIPR1L2, GLIS1, GLT6D1, GLYATL2, GLYR1, GOLGA8F, GOLGA8G, GOLT1A, GOT1L1, GPR12,
GPR135, GPR137C, GPR139, GPR150, GPR152, GPR173, GPR21, GPR22, GPR3, GPR31, GPR45, GPR83, GPR88, GRK7, GRM1, GRM7, GRXCR1, GSG1L, GUCA1B, H1-3, H1-6, H2AP, H2BC5, H4C7, HACD3,
HADHA, HBA2, HBB, HBE1, HBG1, HBZ, HDGF, HDX, HEPACAM, HEPACAM2, HES3, HESX1, HHIPL2, HIF1A, HLA-B, HLA-DOB, HMG20B, HMGB1, HMX2, HNRNPA1L2, HNRNPA2B1, HNRNPA3, HNRNPK, HNRNPM, HOXD13,
HROB, HS3ST5, HSD17B11, HSP90AA1, HSP90AB1, HSP90B1, HSPA1A, HSPA1B, HSPA5, HSPA9, HSPD1, HTR1A, HTR1E, HTR1F, HUS1B, HYAL4, IER3, IFITM5, IFNA1, IFNA10, IFNA13, IFNA14, IFNA16, IFNA17, IFNA2,
IFNA21, IFNA4, IFNA6, IFNA7, IFNA8, IFNB1, IFNE, IGDCC3, IGFN1, IGSF11, IGSF22, IL13, IL20, IL25, IL2RB, IL36B, IMMP1L, INS-IGF2, INSYN2B, IRF2, IRX6, ITGB1, ITGB3, IVL, IZUMO2,
IZUMO3, JOSD2, JPH3, JPH4, KARS1, KASH5, KBTBD13, KCNE5, KCNG2, KCNIP1, KCNJ6, KCNQ3, KCNS2, KCTD8, KDM4E, KERA, KHDC1, KHDC3L, KIAA0319, KIAA2012, KIF6, KLF10, KLF5, KLHL31, KLHL33,
KLHL4, KMT2E, KRT12, KRT13, KRT16, KRT18, KRT19, KRT2, KRT26, KRT27, KRT28, KRT31, KRT33B, KRT36, KRT37, KRT38, KRT5, KRT6A, KRT6C, KRT7, KRT71, KRT74, KRT76, KRT79, KRT81,
KRT84, KRT85, KRT86, KRTAP21-3, KRTAP22-1, KRTAP23-1, KRTAP24-1, KRTAP3-3, KRTAP8-1, LAD1, LAMP5, LAP3, LBR, LCE5A, LCNL1, LCT, LDAF1, LEKR1, LENEP, LEPROTL1, LGALS4, LGSN, LHFPL1, LHX2, LINGO4,
LIX1, LKAAEAR1, LNP1, LPAR4, LRFN2, LRIT2, LRRC3, LRRC31, LRRC38, LRRC3B, LRRC43, LRRC4B, LRRC53, LRRC59, LRRC72, LRRC73, LRRC74A, LRRC74B, LRRC75B, LRRTM3, LRTM3, LTB, LYG2, LYPD2, LYZL1,
LYZL2, MACROH2A1, MAGEA11, MAGEB1, MAGEB10, MAGEB16, MAGEB17, MAP3K19, MAP4K1, MARCHF10, MC4R, MCAM, MCCD1, MCF2L2, MCHR1, MCIDAS, MCMDC2, MDH2, MED31, MEGF11, MEIOB, METTL21C, MGAT4D, MGAT5B, MIER3,
MINAR2, MKX, MMD2, MMP26, MPEG1, MPO, MPRIP, MRAP, MRFAP1, MRGPRD, MROH6, MROH9, MRPL36, MS4A5, MSANTD1, MSH4, MSL1, MSTN, MTMR11, MTUS2, MUC6, MYBPC1, MYEOV, MYF5, MYH8,
MYO10, MYO1H, MYOD1, MYRFL, NAALADL1, NACA, NAGS, NANS, NARS1, NCKAP1, NDN, NDST3, NDUFA10, NDUFA9, NDUFB9, NDUFS2, NDUFV1, NEB, NEU2, NEUROD4, NEUROG2, NEXMIF, NGEF, NHLH1, NKG7,
NKPD1, NLRP11, NLRP6, NLRP7, NLRP8, NLRP9, NMBR, NME2, NOBOX, NODAL, NONO, NOP53, NOP58, NOTO, NOX4, NPIPA5, NPIPA8, NPIPA9, NPM1, NPS, NPVF, NR1H4, NRN1L, NRSN1, NSA2,
NT5DC4, NTRK1, NUDC, NUMA1, NUP210L, NUTM1, NXNL2, NXPH1, OAZ1, OBP2A, ODAD3, OPRD1, OPTC, OR10D3, OR10Q1, OR10S1, OR10V1, OR10X1, OR10Z1, OR1K1, OR1Q1, OR2D3, OR2K2, OR2M4, OR2T10,
OR4C15, OR4C16, OR4C3, OR4K1, OR4K15, OR4N4, OR4X2, OR51G1, OR51M1, OR51Q1, OR52E2, OR52N1, OR56B4, OR5V1, OR6B1, OR6K3, OR6P1, OR8D1, OR8K1, OR8S1, OR8U3, OR9K2, OTOL1, OTOP1, OTOP3,
OTP, OTUD6A, OVCH1, OXCT2, P2RX6, P2RY10, P2RY13, P4HB, PAGE1, PAH, PAQR9, PARP3, PAX4, PCARE, PCDHB13, PCDHB5, PCDHB8, PDE11A, PDE4DIP, PDLIM7, PDXDC1, PET100, PFN1, PFN4, PGRMC1,
PHACTR3, PHEX, PHF24, PHGR1, PKD2L1, PLEKHS1, PLET1, PLK5, PLPP2, PLPPR5, PLSCR2, PLSCR5, PNLIP, PNRC2, PPA1, PPA2, PPIAL4A, PPIB, PPP1CA, PRDX1, PRM3, PROM2, PRP4K, PRR20E, PRR23A,
PRR23B, PRR23C, PRR30, PRR36, PRR5, PRR7, PRRG3, PRSS16, PRSS27, PRSS37, PRSS53, PRSS55, PSG3, PSG6, PSG9, PSMA6, PSMB11, PSMB2, PSMD2, PSME1, PSME2, PSPC1, PTCH2, PTGFRN, PTH2R,
PXDNL, PXT1, QARS1, QRFP, RAB11A, RAD21, RAET1E, RAET1L, RAN, RAPSN, RASGEF1C, RASL10A, RESP18, RETNLB, RFX8, RHBDF1, RHBDL2, RIIAD1, RIMBP3, RIMBP3B, RIMBP3C, RIPPLY1, RIPPLY2, RLN3, RMND5A,
RNASE11, RNASE4, RNASE9, RNASEK, RNF34, RNPEP, ROPN1L, RPAIN, RPL10A, RPL13A, RPL18, RPL19, RPL5, RPL6, RPL7, RPL9, RPN1, RPN2, RPS11, RPS16, RPS18, RPS19, RPS2, RPS3, RPS3A,
RPS5, RPS7, RPS9, RPSA, RRBP1, RRH, RSPH9, RSPO4, RTL4, RTN4RL1, RTP2, RTP5, RUFY4, S100A5, S100G, S100Z, SAMD15, SAMD7, SAMHD1, SARAF, SAXO5, SCGB2B2, SCN1A, SCN4A, SCTR,
SEC13, SEC31A, SELENBP1, SEMA6C, SERBP1, SERP1, SERPINB3, SERPINB5, SERPINC1, SF3B1, SH2D1B, SH2D5, SIGLECL1, SIM2, SIX6, SLAMF9, SLC10A4, SLC17A3, SLC22A11, SLC22A24, SLC22A25, SLC35D3, SLC35F3, SLC35F4, SLC35G1,
SLC39A2, SLC41A2, SLC45A1, SLC4A9, SLC52A1, SLC52A2, SLC5A4, SLC6A5, SLC7A10, SLC7A3, SLC9A1, SLC9B1, SLC9C1, SLC9C2, SLCO1A2, SLCO1B1, SLITRK2, SLITRK5, SLX1B, SMARCE1, SMC1A, SMCHD1, SMCO2, SMCO3, SNRNP35,
SNTN, SOFU1, SORBS1, SOX3, SOX8, SP7, SPAG6, SPANXB1, SPANXN4, SPATA12, SPDYC, SPDYE3, SPIC, SPINK13, SPINK6, SPMIP10, SPMIP8, SPRY3, SPTBN1, SPX, SRRM4, SRSF1, SSMEM1, SSTR3, SSX2,
ST13, ST8SIA2, STAC2, STAC3, STRC, SULT1A4, SULT1E1, SUPT6H, SVBP, SYCE1, SYCE3, SYCP2L, SYNDIG1L, SYNGR4, SYNM, SYT6, SYT9, TARM1, TAS1R1, TBX20, TBX22, TCF23, TCL1B, TCP11X2, TDRD1,
TDRD12, TEKT3, TEKT5, TEX14, TEX28, TG, TGM1, THRAP3, THSD7B, TKT, TLX3, TMEM121B, TMEM150B, TMEM151A, TMEM167A, TMEM190, TMEM207, TMEM215, TMEM218, TMEM225, TMEM233, TMEM244, TMEM252, TMEM35B, TMEM52B,
TMEM54, TMEM74, TMEM74B, TMPRSS12, TMPRSS9, TNFSF18, TNS1, TNXB, TOB1, TOMM20L, TOMM6, TP53TG3F, TPH2, TPI1, TPM2, TRAP1, TREML4, TRIM29, TRIM49C, TRIM55, TRIM58, TRIM60, TRIM71, TRIM72, TRIML2,
TRPM1, TSACC, TSC22D3, TSSK6, TTC16, TTC17, TTLL2, TUBA3D, TUFM, TULP2, TXNDC5, UBALD2, UBE2U, UBL4B, UBQLNL, UBTF, UGT3A2, UMAD1, UPK1A, UQCRC1, UQCRC2, UQCRFS1, URI1, USP17L10, USP17L15,
USP17L18, USP17L20, USP17L21, UTS2B, VCL, VCP, VDAC3, VIM, VPS35, VRTN, VSTM1, VWA5B1, VWC2, WDR82, WDR83OS, WEE2, WFDC10B, WFDC8, WNT16, WNT2, WNT3A, WNT8A, XBP1, XKR3, XKR6,
XRCC6, XRN2, YWHAZ, ZAR1L, ZFAND6, ZFHX2, ZMYND10, ZNF214, ZNF280A, ZNF280B, ZNF488, ZNF497, ZNF667, ZNF804A, ZNF891, ZP2
